Organism: Homo sapiens
Source: Enrichr library Rare Diseases GeneRIF ARCHS4 Predictions
Set type: genes associated with a disease
Resource: https://www.ncbi.nlm.nih.gov/gene/about-generif

Genes (200):
ABL1, ACTN1, ACTN4, ADAMTS2, ADAMTS7, ADGRA2, AFAP1, AKT1, ANGPTL2, ANKRD52, ANXA6, APP, ARHGEF17, ATP2B4, BCAR1, BCL9L, BGN, BMP1, CALD1, CALU, CAPNS1, CAVIN1, CCDC80, CCN2, CD151,
CD248, CD81, CDC42BPB, CDH11, CHPF, CHPF2, CIC, CKAP4, CLIC4, CLMP, CNOT12, COL12A1, COL16A1, COL18A1, COL1A1, COL1A2, COL3A1, COL4A2, COL5A1, COL5A2, COL6A1, COL6A2, COL6A3, COPZ2, CRIM1,
CRTAP, CSPG4, CTIF, CYB5R3, CYTH3, DAPK3, DDR2, DKK3, ECE1, EFEMP2, EHD2, EMILIN1, ENG, EPAS1, ERF, EVC, FBLN2, FBN1, FKBP10, FLNA, FN1, FSTL1, FURIN, GALNT2, GAS2L1,
GAS6, GNAI2, GPC1, HDAC7, HDLBP, HEG1, HSPG2, IGFBP4, IGFBP7, INF2, INPPL1, ITGA11, ITGB1, ITGB5, ITGBL1, JCAD, KANK2, KIRREL1, LAMA4, LAMB1, LAMB2, LAMC1, LAMP1, LASP1, LGALS1,
LMNA, LOX, LOXL1, LOXL2, LRP1, LRP10, LRRC32, LTBP2, MAP3K6, MAP4, MAPKAPK2, MARVELD1, MCAM, MFGE8, MGAT1, MICAL2, MINK1, MMP14, MMP2, MPRIP, MRC2, MXRA8, MYH9, MYL9, MYO1C,
MYOF, NCOR2, NDST1, NFE2L1, NIBAN2, NID1, NID2, NTN4, NUCB1, PALM2AKAP2, PARVA, PCOLCE, PDGFRB, PDLIM7, PIEZO1, PIP5K1C, PLOD1, PLXNA1, PLXNB2, PLXND1, PNPLA6, POFUT2, PPP1R12C, PRRX1, PTK7,
PXDC1, PXDN, RAB11FIP5, RCN3, RPS6KA2, RRAS, SASH1, SCAF1, SCARA3, SCARF2, SDF4, SEC61A1, SELENON, SERPINH1, SH3PXD2A, SH3PXD2B, SHC1, SKI, SLC12A4, SLC39A13, SMTN, SNX33, SPARC, SRPX, SSC5D,
SYDE1, TAGLN, TAOK2, TBC1D2B, TFE3, TGFB1I1, TGFBI, TGFBR2, TIMP2, TLN1, TMEM184B, TPM4, TRAM2, TRIM8, TSPAN9, TTYH3, TUBB6, VASN, VCL, VIM, WDR1, ZC3H7B, ZCCHC24, ZNF469, ZYX

Set: Cerebral autosomal recessive arteriopathy with subcortical infarcts and leukoencephalopathy
